Compound: MG 1
Species: Homo sapiens
Database: Probes & Drugs

Targets (6):
- ADRA1A (adrenoceptor alpha 1A): biochemical pActivity 5.72
- ADRA1B (adrenoceptor alpha 1B): biochemical pActivity 5.72
- ADRA2A (adrenoceptor alpha 2A): biochemical pActivity 4.54
- ADRA1D (adrenoceptor alpha 1D): biochemical pActivity 5.72
- ADRA2C (adrenoceptor alpha 2C): biochemical pActivity 4.54
- ADRA2B (adrenoceptor alpha 2B): biochemical pActivity 4.54
